Organism: Homo sapiens
Source: ChEA3 tissue library, colon
Content: genes co-expressed with the factor in samples of this tissue

Co-expressed genes (300):
RILPL1 TTC7B MCF2L2 CYB5R5 ZSCAN30 CLN5 ZNF445 INTU FAM228B CCDC144A SRD5A1 CACNA1A RAD51D ZNF667 SCD5 XRCC2 GLB1L3 KCNB1 ZNF562 CSPG4P12 ZNF37BP FAM227A LCLAT1 SSTR2 KLRD1
OLA1P3 ADAMTS16 HNRNPA1P54 PGBD4 ADAM32 TOGARAM2 ZNF419 CFAP251 PCDHA4 ADGRD2 SLC1A6 MORN3 PKD1L2 ZFP42 PLEKHD1 CEP89 DENND2C POU5F2 HTN1 ACOXL ASB3 CCDC122 CACNG8 YWHAQP5 FGF13
WTIP TMC2 TCTN1 CHRNB4 TCAF2 ZKSCAN3 RP11-99A14.1 CFAP74 ZNF713 CFAP69 ZNF26 KIR3DX1 ZNF527 SFXN2 RP11-453N18.1 KIN MTO1 CCL16 TIGD1 FBXO15 KCNA7 ZNF826P RP11-169L17.3 EFCAB6 SLC35E3
METTL8 TTC34 ZNF8 ERVW-1 KIF6 GPR137C SCRG1 KYNU AL023806.1 TMEM78 ZNF493 ZNF99 NRDE2 USP8 RP5-1000K24.2 NANOG ZNF37A TCF23 ZNF891 AP002962.1 CSMD3 GALR1 ZNF780A SAG ZNF716
WHAMMP2 RBM28 CCDC125 TEX9 PLEKHA5 CTCFL ZYG11A ORC6 RPAP2 SPTLC3 CYP4F8 PUS7L PDZD7 CRPPA PINLYP SEC14L6 ZDHHC15 CCDC30 C2CD3 FAM241A DRC8 C2orf81 SLC7A14 UNC80 TMEM213
ZNF225 DDHD1 STK33 RP11-307A17.2 ZNF382 NXNL2 AP4S1 LDHAL6CP CD300LD CFAP221 CASP14 CIMIP5 ACBD7 PGBD2 SPATA6L FRK MIPOL1 AP003068.18 CYP1A2 MTRFR PLA2G2C C2orf92 CFAP107 SV2B ZNF333
CTD-2206N4.4 ZBTB8B GVQW1 SLC4A8 RP11-646I6.3 ORC4 CEP43 ZNF431 OPRM1 TPH2 NOS2P3 RCN2 RBM22P2 SLC4A5 GPALPP1 ZFP14 NPFFR1 ZNF670-ZNF695 SHISA9 ST8SIA5 NEK5 GYG2P1 MLANA C12orf60 CYP46A1
RPS6KA5 ARHGAP28 AP006285.1 AP006285.2 MYLK3 TEX35 CNDP1 RP11-58E21.1 SCART1 PIAS2 SLITRK5 EML6 PPP5D1P LCMT2 UNC13C GTF2IP7 BSND ZC3H11D LINC02898 TRIM72 TNFRSF9 ZNF788P GRM6 CACNB4 CLLU1
LETM2 TRAPPC3L RP11-586D19.1 L2HGDH AGO3 NABP1 CCDC169 AC008072.1 NEGR1 RHD HELB ZNF626 KCNG4 KCNJ14 TMEM192 SCLY RP11-386I23.1 CFAP92 MGAT4C CCDC38 RP11-484L7.2 PLEKHA1 MED28 TRMT9B RP11-111M22.2
EPPIN BTBD7P1 CTD-2554C21.2 PARP15 SLC36A2 ZNF621 PRDM14 FBXO48 AC000367.1 FRRS1L CFL1P1 ZNF675 KRTAP9-6 WDPCP TSPAN10 ANKLE1 SLC19A4P CA5B ZNF480 SLC29A4 HTN3 EYS FTO CDK4P1 SMAD2
DNAL1 ZNF557 TPTE2P2 IQCF3 TYW5 CEACAM22P ASPA XKR5 ZNF471 AKR1B15 RP11-74M13.4 RSKR CA6 OR7D2 KIAA2012 WDR31 NME7 LINC02210 WHAMMP3 HTRA4 TRIM73 RP11-749H20.3 SCAND2P GCSAML SLC13A4
PSPN ZNF774 TBC1D7 TMEM212 RP11-124L9.2 SLC16A10 SLC36A3 SLFN12L MMS22L USP49 ZNF268 TRPM8 ATP5F1AP10 ARHGAP22 DNAH11 AC073333.1 SCN3B ETFBKMT ATAD3C TMPRSS11B LPIN1 CHRM5 P2RX5-TAX1BP3 ZNF483 DRAXIN

Transcription factor: KAT7 (lysine acetyltransferase 7)
